Organism: Schizosaccharomyces pombe
Source: Gene Ontology annotations
Aspect: molecular function
Evidence codes: IBA biological aspect of ancestor; ISM sequence model

Genes annotated directly (2):
- SPOM_SPAC4H3.09 (type II fatty acid synthase subunit): enables, IBA
- fas2 (fatty acid synthase alpha subunit Fas2): enables, ISM

GO term: acyl carrier activity
Binding an acyl group and presenting it for processing or offloading to a cognate enzyme. Covalently binds the acyl group via a phosphopantetheine prosthetic group and mediates protein-protein interactions with the enzyme conferring specificity. The acyl carrier protein (ACP) presents substrates to enzymes involved in fatty acid biosynthesis or in polyketide secondary metabolite biosynthesis.
Identifier: GO:0000036
Synonyms: ACP phosphopantetheine attachment site binding involved in fatty acid biosynthetic process
Parent terms: is a ACP phosphopantetheine attachment site binding; is a phosphopantetheine-dependent carrier activity
